# CHRONIC LYMPHOCYTIC LEUKEMIA

Organism: Homo sapiens
Source: Enrichr library GWAS Catalog 2025
Set type: genes mapped to variants associated with a trait
Resource: https://www.ebi.ac.uk/gwas

Genes (65):
BANK1, IRF8, TSPAN32, BCL2, SCO2, HLA-DQA1, ACOXL, NEDD4, ZBTB7A, SERPINB6, BAK1, BCL2L11, HLA-DRB5, STRN4, MYC, PRKD2, CSRNP1, CASP10, TYMP, MBD1, QPCT, RPLP1, SP110, IRF4, TERT,
KLF10, CIMAP1B, PRKD3, ACTA2, MYNN, RHOU, PTGDR, CLPTM1L, ACTA1, POT1, EOMES, PIAS4, FAS, ILRUN, PMAIP1, LPP, FARP2, IRF2, GRAMD1B, MNS1, ODF1, DMRTA1, CXXC1, NCAPH2, BUB1B,
RFX7, CDKN2B, CAMK2D, SP140, HYCC2, POU5F1B, HLA-DRB1, IPCEF1, LEF1, SCN3B, TMPRSS5, BMF, OAS3, CASP8, HLA-DQB1
